dynein axonemal particle
Bos taurus, Gene Ontology annotations

An aggregation of axonemal dyneins, their specific assembly factors, and broadly-acting chaperones that is located in the cytoplasm.

Identifier: GO:0120293
Parent terms: is a intracellular membraneless organelle; part of cytoplasm
Aspect: cellular component
Evidence codes: IBA biological aspect of ancestor; IEA electronic annotation; ISS sequence or structural similarity

Genes annotated directly (5):
- STIP1 (stress induced phosphoprotein 1): located in, IEA; ISS
- DNAAF5 (dynein axonemal assembly factor 5): is active in, IBA
- DNAAF8 (dynein axonemal assembly factor 8): is active in, IBA | located in, IEA; ISS
- RUVBL2 (RuvB like AAA ATPase 2): located in, IEA; ISS
- DNAAF3 (dynein axonemal assembly factor 3): located in, IEA; ISS

Genes annotated directly: located in, IEA (6):
- DNAAF4 (dynein axonemal assembly factor 4)
- RUVBL1 (RuvB like AAA ATPase 1)
- A0ABI0NS67
- DNAI4 (dynein axonemal intermediate chain 4)
- ZMYND10 (zinc finger MYND-type containing 10)
- SPAG1 (sperm associated antigen 1)

Genes annotated directly: located in, ISS; IEA (7):
- DNAAF2 (dynein axonemal assembly factor 2)
- DNAI1 (dynein axonemal intermediate chain 1)
- DYNLT2B (dynein light chain Tctex-type 2B)
- DNAAF11 (dynein axonemal assembly factor 11)
- WDR18 (WD repeat domain 18)
- HSP90AB1 (heat shock protein 90 alpha family class B member 1)
- DNAAF10 (dynein axonemal assembly factor 10)
